Organism: Homo sapiens
Source: miEAA, miRTarBase mature

microRNAs (4):
hsa-miR-124-3p, hsa-miR-21-5p, hsa-miR-320b, hsa-miR-663a

microRNA set: PLOD3
